Zacopride
Homo sapiens, DSigDB

Evidence: PubChem bioassay activity

Targets (1):
- HTR4 (5-hydroxytryptamine receptor 4)
